Organism: Homo sapiens
Source: miEAA, miRTarBase mature

microRNAs (44):
- hsa-let-7a-3p
- hsa-let-7b-3p
- hsa-let-7b-5p
- hsa-let-7e-5p
- hsa-let-7f-1-3p
- hsa-let-7f-2-3p
- hsa-miR-103a-3p
- hsa-miR-107
- hsa-miR-1185-1-3p
- hsa-miR-1185-2-3p
- hsa-miR-122-5p
- hsa-miR-1272
- hsa-miR-1303
- hsa-miR-15a-5p
- hsa-miR-15b-5p
- hsa-miR-16-5p
- hsa-miR-195-5p
- hsa-miR-25-3p
- hsa-miR-302c-5p
- hsa-miR-32-3p
- hsa-miR-329-3p
- hsa-miR-362-3p
- hsa-miR-3941
- hsa-miR-421
- hsa-miR-424-5p
- hsa-miR-4524a-5p
- hsa-miR-4524b-5p
- hsa-miR-4719
- hsa-miR-4735-5p
- hsa-miR-4789-3p
- hsa-miR-4789-5p
- hsa-miR-484
- hsa-miR-497-5p
- hsa-miR-503-5p
- hsa-miR-511-3p
- hsa-miR-5571-5p
- hsa-miR-576-5p
- hsa-miR-603
- hsa-miR-646
- hsa-miR-6838-5p
- hsa-miR-769-3p
- hsa-miR-8485
- hsa-miR-98-3p
- hsa-miR-98-5p

microRNA set: PHKA1
